# GO0004622 lysophospholipase activity

Organism: Rattus norvegicus
Source: miEAA, miRWalk GO mature

microRNAs (2):
- rno-miR-138-5p
- rno-miR-338-3p
